swimming
Canis lupus familiaris, Gene Ontology annotations

Self-propelled movement of an organism from one location to another through water, often by means of active fin movement.

Identifier: GO:0036268
Parent terms: is a locomotion
Aspect: biological process
Evidence codes: IEA electronic annotation

Genes annotated directly (1):
- EP300 (E1A binding protein p300): involved in, IEA
